Organism: Homo sapiens
Source: miEAA, GO Annotations indirect mature

microRNAs (201):
hsa-let-7a-5p, hsa-let-7b-5p, hsa-let-7c-5p, hsa-let-7d-5p, hsa-let-7e-5p, hsa-let-7f-5p, hsa-let-7g-5p, hsa-let-7i-5p, hsa-miR-1-3p, hsa-miR-10a-5p, hsa-miR-10b-5p, hsa-miR-1180-3p, hsa-miR-1202, hsa-miR-1226-3p, hsa-miR-1227-3p, hsa-miR-1252-3p, hsa-miR-125a-5p, hsa-miR-125b-5p, hsa-miR-128-3p, hsa-miR-1294, hsa-miR-1307-3p, hsa-miR-142-3p, hsa-miR-149-5p, hsa-miR-152-5p, hsa-miR-155-5p,
hsa-miR-15b-5p, hsa-miR-16-5p, hsa-miR-182-3p, hsa-miR-1827, hsa-miR-187-5p, hsa-miR-188-5p, hsa-miR-193b-3p, hsa-miR-197-3p, hsa-miR-202-3p, hsa-miR-204-5p, hsa-miR-206, hsa-miR-211-5p, hsa-miR-221-3p, hsa-miR-222-3p, hsa-miR-224-5p, hsa-miR-2467-5p, hsa-miR-26b-5p, hsa-miR-302b-5p, hsa-miR-302d-5p, hsa-miR-30b-5p, hsa-miR-3120-3p, hsa-miR-3123, hsa-miR-3140-5p, hsa-miR-3179, hsa-miR-3188,
hsa-miR-3194-5p, hsa-miR-320a-3p, hsa-miR-320b, hsa-miR-326, hsa-miR-329-5p, hsa-miR-331-3p, hsa-miR-335-5p, hsa-miR-342-3p, hsa-miR-345-3p, hsa-miR-34a-5p, hsa-miR-361-5p, hsa-miR-3622b-5p, hsa-miR-3646, hsa-miR-3650, hsa-miR-3658, hsa-miR-3667-5p, hsa-miR-377-5p, hsa-miR-3925-5p, hsa-miR-3927-3p, hsa-miR-3929, hsa-miR-3972, hsa-miR-3975, hsa-miR-423-5p, hsa-miR-4263, hsa-miR-4287,
hsa-miR-4316, hsa-miR-4319, hsa-miR-4457, hsa-miR-4458, hsa-miR-4469, hsa-miR-4477b, hsa-miR-4478, hsa-miR-4500, hsa-miR-4635, hsa-miR-4639-5p, hsa-miR-4649-3p, hsa-miR-4650-3p, hsa-miR-4680-3p, hsa-miR-4685-3p, hsa-miR-4688, hsa-miR-4703-3p, hsa-miR-4719, hsa-miR-4722-5p, hsa-miR-4732-3p, hsa-miR-4744, hsa-miR-4755-3p, hsa-miR-4760-3p, hsa-miR-4768-3p, hsa-miR-4776-3p, hsa-miR-485-5p,
hsa-miR-490-3p, hsa-miR-5006-5p, hsa-miR-507, hsa-miR-517-5p, hsa-miR-518d-5p, hsa-miR-518e-5p, hsa-miR-518f-5p, hsa-miR-5197-3p, hsa-miR-519a-5p, hsa-miR-519b-5p, hsa-miR-519c-5p, hsa-miR-520c-5p, hsa-miR-520g-5p, hsa-miR-522-5p, hsa-miR-523-5p, hsa-miR-526a-5p, hsa-miR-539-5p, hsa-miR-545-3p, hsa-miR-548a-5p, hsa-miR-548ab, hsa-miR-548ad-5p, hsa-miR-548ae-5p, hsa-miR-548ak, hsa-miR-548am-5p, hsa-miR-548ap-5p,
hsa-miR-548aq-5p, hsa-miR-548ar-5p, hsa-miR-548as-5p, hsa-miR-548au-5p, hsa-miR-548ay-5p, hsa-miR-548b-3p, hsa-miR-548b-5p, hsa-miR-548bb-5p, hsa-miR-548c-5p, hsa-miR-548d-5p, hsa-miR-548h-5p, hsa-miR-548i, hsa-miR-548j-5p, hsa-miR-548o-5p, hsa-miR-548u, hsa-miR-548w, hsa-miR-548y, hsa-miR-557, hsa-miR-5585-5p, hsa-miR-559, hsa-miR-5690, hsa-miR-5693, hsa-miR-576-5p, hsa-miR-578, hsa-miR-589-3p,
hsa-miR-597-3p, hsa-miR-605-5p, hsa-miR-6086, hsa-miR-6126, hsa-miR-613, hsa-miR-6134, hsa-miR-621, hsa-miR-6507-5p, hsa-miR-652-3p, hsa-miR-655-5p, hsa-miR-665, hsa-miR-670-5p, hsa-miR-6716-5p, hsa-miR-6743-5p, hsa-miR-6746-5p, hsa-miR-6759-3p, hsa-miR-676-5p, hsa-miR-6771-5p, hsa-miR-6783-5p, hsa-miR-6808-5p, hsa-miR-6819-3p, hsa-miR-6831-5p, hsa-miR-6832-3p, hsa-miR-6845-3p, hsa-miR-6849-3p,
hsa-miR-6864-5p, hsa-miR-6866-3p, hsa-miR-6867-3p, hsa-miR-6867-5p, hsa-miR-6877-3p, hsa-miR-6882-5p, hsa-miR-6884-5p, hsa-miR-6893-5p, hsa-miR-7113-3p, hsa-miR-7160-5p, hsa-miR-7161-5p, hsa-miR-744-5p, hsa-miR-7515, hsa-miR-769-3p, hsa-miR-7854-3p, hsa-miR-7856-5p, hsa-miR-7977, hsa-miR-8066, hsa-miR-877-3p, hsa-miR-877-5p, hsa-miR-935, hsa-miR-940, hsa-miR-9500, hsa-miR-98-5p, hsa-miR-99b-3p,
hsa-miR-99b-5p

microRNA set: tight junction assembly (GO:0120192)
